microRNA set: positive regulation of fibroblast growth factor receptor signaling pathway (GO:0045743)
Species: Rattus norvegicus
Database: miEAA, GO Annotations indirect mature

microRNAs (1):
- rno-miR-200a-3p
